Organism: Schizosaccharomyces pombe
Source: PomBase single-locus phenotype annotations

Genes whose perturbation gives this phenotype (1):
- cut3 (condensin complex SMC subunit Smc4): cut3-477 (amino_acid_mutation, Not assayed or wild type, microscopy) PMID:21633354

Phenotype: abnormal mitotic sister chromatid arm separation
A cellular process phenotype in which mitotic sister chromatid separation is abnormal along the chromosome arms. Mitotic sister chromatid separation is the process in which sister chromatids are physically detached from each other during mitosis.
Identifier: FYPO:0005024
Synonyms: abnormal mitotic chromosome arm separation; abnormal sister chromatid arm separation during mitosis; abnormal sister chromatid arm separation during vegetative growth
Parent terms: is a abnormal mitotic sister chromatid separation
